GO term: L-cysteine:2-oxoglutarate transaminase activity
Species: Xenopus laevis
Database: Gene Ontology annotations
Description: Catalysis of the reaction: L-cysteine + 2-oxoglutarate = 2-oxo-3-sulfanylpropanoate + L-glutamate.
Identifier: GO:0047801
Synonyms: cysteine transaminase activity; L-cysteine:2-oxoglutarate aminotransferase activity
Parent terms: is a amino acid transaminase activity
Aspect: molecular function
Evidence codes: IEA electronic annotation

Genes annotated directly (1):
- got1.S (glutamic-oxaloacetic transaminase 1 homeolog): enables, IEA
